positive regulation of tight junction disassembly (GO:1905075)
Mus musculus, miEAA, GO Annotations indirect mature

microRNAs (10):
- mmu-let-7b-5p
- mmu-miR-122-5p
- mmu-miR-140-5p
- mmu-miR-15a-5p
- mmu-miR-297a-5p
- mmu-miR-29b-3p
- mmu-miR-301b-3p
- mmu-miR-340-5p
- mmu-miR-425-5p
- mmu-miR-541-5p
